# phosphate transport pathway

Organism: Rattus norvegicus
Source: Rat Genome Database Pathway Ontology annotations
Evidence codes: ISO sequence orthology

The pathway that assures the proper transport of phosphate in the body. The kidney plays a major role in the filtration and reabsorption of phosphate while bone is a principal form of storage. Several types of sodium phosphate cotransporters are involved; the role of type 2 and 3 has been established. Renal phosphate transport is under the control of parathyroid hormone (PTH) and fibroblast growth factor 23 (FGF23) signaling.

Genes annotated directly (5):
- Slc20a1 (solute carrier family 20 member 1): ISO PMID:21778753
- Slc34a1 (solute carrier family 34 member 1): ISO PMID:21778753
- Slc34a3 (solute carrier family 34 member 3): ISO PMID:21778753
- Slc20a2 (solute carrier family 20 member 2): ISO PMID:21778753
- Slc34a2 (solute carrier family 34 member 2): ISO PMID:21778753

Identifier: PW:0001183
Parent terms: is a transport pathway; part of phosphate homeostasis pathway
